# 46 XX gonadal dysgenesis

Organism: Mus musculus
Source: Rat Genome Database disease ontology annotations
Evidence codes: IAGP association of genotype and phenotype; ISO sequence orthology

A gonadal dysgenesis that is characterized by the lack of functional ovaries to induce puberty in an otherwise 46,XX female.

Genes annotated directly (6):
- Fshr (follicle stimulating hormone receptor): ISO from ClinVar PMID:28492532; ISO PMID:7553856
- Mrps22 (mitochondrial ribosomal protein S22): ISO from ClinVar PMID:25741868
- Nr5a1 (nuclear receptor subfamily 5, group A, member 1): ISO from CTD PMID:19246354
- Bnc1 (basonuclin zinc finger protein 1): ISO from ClinVar PMID:25741868
- Psmc3ip (proteasome (prosome, macropain) 26S subunit, ATPase 3, interacting protein): ISO from ClinVar PMID:25741868
- Fancl (Fanconi anemia, complementation group L): IAGP from MouseDO

Further genes annotated to more specific terms (17):
Fbn1, Nrxn1, Hsd17b4, Esr2, Bmp15, Gpn2, Sohlh1, Zswim7, Mcm9, Sry, Nup107, Spidr, Sox9, Clpp, Mrpl49, Dap3, Hrob

Identifier: DOID:14450
Synonyms: Gonadal Dysgenesis, XX Type; Ovarian Dysgenesis; Pure Gonadal Dysgenesis, 46,XX; XXGD; XX Gonadal Dysgenesis
Parent terms: is a gonadal dysgenesis; is a 46, XX Disorders of Sex Development; is a Primary Ovarian Failure
Child terms with annotated genes: ovarian dysgenesis 9 (1); ovarian dysgenesis 10 (1); ovarian dysgenesis 1 (1); ovarian dysgenesis 2 (1); ovarian dysgenesis 3 (2); ovarian dysgenesis 4 (1); ovarian dysgenesis 5 (1); ovarian dysgenesis 6 (1); ovarian dysgenesis 7 (1); ovarian dysgenesis 8 (1); 46,XX sex reversal 1 (1); 46,XX sex reversal 2 (1); Perrault Syndrome 1 (7); Ovarian Dysgenesis 11 (1)
